# retinitis pigmentosa 74

Organism: Homo sapiens
Source: Alliance of Genome Resources disease annotations
Evidence codes: IAGP association of genotype and phenotype

A retinitis pigmentosa that has material basis in mutation in the BBS2 gene on chromosome 16q13.

Associated genes (1):
- BBS2 (Bardet-Biedl syndrome 2): implicated, IAGP

Identifier: DOID:0110401
Synonyms: RP74
Parent terms: is a autosomal recessive disease; is a retinitis pigmentosa
